Curated Gene Ontology annotations of one organism
Evidence codes: ISS sequence or structural similarity

mitochondrial inner membrane (cellular component, GO:0005743)
- MT-CYB (Cytochrome b): located in, ISS

Organism: Myotis oxyotus
